Organism: Xenopus laevis
Source: Alliance of Genome Resources disease annotations
Evidence codes: IEA electronic annotation

Associated genes (216):
- abce1.L: marker via orthology, IEA based on ABCE1 (Hsa)
- abce1.S: marker via orthology, IEA based on ABCE1 (Hsa)
- adam28.2.L: implicated via orthology, IEA based on ADAM28 (Hsa) | marker via orthology, IEA based on ADAM28 (Hsa)
- adam28.2.S: marker via orthology, IEA based on ADAM28 (Hsa) | implicated via orthology, IEA based on ADAM28 (Hsa)
- akr1a1.L: marker via orthology, IEA based on AKR1A1 (Hsa)
- akr1a1.S: marker via orthology, IEA based on AKR1A1 (Hsa)
- alx4.L: implicated via orthology, IEA based on ALX4 (Hsa)
- alx4.S: implicated via orthology, IEA based on ALX4 (Hsa)
- ampd1.L (adenosine monophosphate deaminase 1 L homeolog): marker via orthology, IEA based on AMPD1 (Hsa)
- ampd1.S (adenosine monophosphate deaminase 1 S homeolog): marker via orthology, IEA based on AMPD1 (Hsa)
- anapc2.L (anaphase promoting complex subunit 2 L homeolog): marker via orthology, IEA based on ANAPC2 (Hsa)
- atrx.L: marker via orthology, IEA based on ATRX (Hsa)
- atrx.S: marker via orthology, IEA based on ATRX (Hsa)
- axin2l.L: implicated via orthology, IEA based on AXIN2 (Hsa)
- axin2l.S: implicated via orthology, IEA based on AXIN2 (Hsa)
- bhlhe41.L: marker via orthology, IEA based on BHLHE41 (Hsa)
- bhlhe41.S: marker via orthology, IEA based on BHLHE41 (Hsa)
- btk.L: marker via orthology, IEA based on BTK (Hsa)
- calr.L: implicated via orthology, IEA based on CALR (Hsa)
- calr.S: implicated via orthology, IEA based on CALR (Hsa)
- cbx5.L: marker via orthology, IEA based on CBX5 (Hsa)
- cbx5.S: marker via orthology, IEA based on CBX5 (Hsa)
- cbx7.L: marker via orthology, IEA based on CBX7 (Hsa)
- cbx7.S: marker via orthology, IEA based on CBX7 (Hsa)
- ccnd1.L: implicated via orthology, IEA based on CCND1 (Hsa) | marker via orthology, IEA based on CCND1 (Hsa)
- ccnd1.S (cyclin D1 S homeolog): implicated via orthology, IEA based on CCND1 (Hsa) | marker via orthology, IEA based on CCND1 (Hsa)
- ccnd2.L: implicated via orthology, IEA based on CCND2 (Hsa)
- ccnd2.S: implicated via orthology, IEA based on CCND2 (Hsa)
- cd44.L: marker via orthology, IEA based on CD44 (Hsa)
- cd44.S: marker via orthology, IEA based on CD44 (Hsa)
- cdc73.L: marker via orthology, IEA based on CDC73 (Hsa)
- cdc73.S: marker via orthology, IEA based on CDC73 (Hsa)
- cdk4.S: marker via orthology, IEA based on CDK4 (Hsa)
- cdk6.L: marker via orthology, IEA based on CDK6 (Hsa)
- cdk6.S: marker via orthology, IEA based on CDK6 (Hsa)
- chd4.L: implicated via orthology, IEA based on CHD4 (Hsa)
- chd4.S: implicated via orthology, IEA based on CHD4 (Hsa)
- chrna5.L: implicated via orthology, IEA based on CHRNA5 (Hsa) | marker via orthology, IEA based on CHRNA5 (Hsa)
- chrna5.S: marker via orthology, IEA based on CHRNA5 (Hsa) | implicated via orthology, IEA based on CHRNA5 (Hsa)
- chrnb4.L: marker via orthology, IEA based on CHRNB4 (Hsa)
- chrnb4.S: marker via orthology, IEA based on CHRNB4 (Hsa)
- clptm1l.S: implicated via orthology, IEA based on CLPTM1L (Hsa) | marker via orthology, IEA based on CLPTM1L (Hsa)
- col10a1.L: marker via orthology, IEA based on COL10A1 (Hsa)
- col10a1.S: marker via orthology, IEA based on COL10A1 (Hsa)
- col6a5.L: implicated via orthology, IEA based on COL6A5 (Hsa)
- col6a5.S: implicated via orthology, IEA based on COL6A5 (Hsa)
- cxcr4.L: marker via orthology, IEA based on CXCR4 (Hsa)
- cxcr4.S: marker via orthology, IEA based on CXCR4 (Hsa)
- cyp24a1.L: marker via orthology, IEA based on CYP24A1 (Hsa) | implicated via orthology, IEA based on CYP24A1 (Hsa)
- cyp24a1.S: implicated via orthology, IEA based on CYP24A1 (Hsa) | marker via orthology, IEA based on CYP24A1 (Hsa)
- dpt.L (dermatopontin L homeolog): marker via orthology, IEA based on DPT (Hsa)
- dpt.S (dermatopontin S homeolog): marker via orthology, IEA based on DPT (Hsa)
- e2f1.L: marker via orthology, IEA based on E2F1 (Hsa)
- e2f1.S: marker via orthology, IEA based on E2F1 (Hsa)
- e2f3.L: marker via orthology, IEA based on E2F3 (Hsa)
- e2f3.S: marker via orthology, IEA based on E2F3 (Hsa)
- eef2.2.S: marker via orthology, IEA based on EEF2 (Hsa)
- eef2.L: marker via orthology, IEA based on EEF2 (Hsa)
- eef2.S: marker via orthology, IEA based on EEF2 (Hsa)
- eef2k.L: marker via orthology, IEA based on EEF2K (Hsa)
- eef2k.S: marker via orthology, IEA based on EEF2K (Hsa)
- egf.L: implicated via orthology, IEA based on EGF (Hsa)
- egfr.L: implicated via orthology, IEA based on EGFR (Hsa)
- egfr.S (epidermal growth factor receptor S homeolog): implicated via orthology, IEA based on EGFR (Hsa)
- ehf.L: marker via orthology, IEA based on EHF (Hsa)
- ehf.S: marker via orthology, IEA based on EHF (Hsa)
- ehmt2.L: marker via orthology, IEA based on EHMT2 (Hsa)
- emsy.L: marker via orthology, IEA based on EMSY (Hsa)
- emsy.S: marker via orthology, IEA based on EMSY (Hsa)
- emx2.L (empty spiracles homeobox 2 L homeolog): marker via orthology, IEA based on EMX2 (Hsa)
- emx2.S: marker via orthology, IEA based on EMX2 (Hsa)
- erbb2.L (erb-b2 receptor tyrosine kinase 2 L homeolog): implicated via orthology, IEA based on ERBB2 (Hsa)
- erbb2.S: implicated via orthology, IEA based on ERBB2 (Hsa)
- erbb3.L (erb-b2 receptor tyrosine kinase 3 L homeolog): implicated via orthology, IEA based on ERBB3 (Hsa)
- erbb3.S: implicated via orthology, IEA based on ERBB3 (Hsa)
- erbb4.L: implicated via orthology, IEA based on ERBB4 (Hsa)
- erbb4.S: implicated via orthology, IEA based on ERBB4 (Hsa)
- ergic3.L (ERGIC and golgi 3 L homeolog): marker via orthology, IEA based on ERGIC3 (Hsa)
- ergic3.S: marker via orthology, IEA based on ERGIC3 (Hsa)
- esco2.L (establishment of sister chromatid cohesion N-acetyltransferase 2 L homeolog): implicated via orthology, IEA based on ESCO2 (Hsa)
- esco2.S: implicated via orthology, IEA based on ESCO2 (Hsa)
- ezh2.L: marker via orthology, IEA based on EZH2 (Hsa)
- ezh2.S: marker via orthology, IEA based on EZH2 (Hsa)
- fas.S: marker via orthology, IEA based on FAS (Hsa)
- fes.L: implicated via orthology, IEA based on FES (Hsa)
- fes.S (FES proto-oncogene, tyrosine kinase S homeolog): implicated via orthology, IEA based on FES (Hsa)
- fgf9.L: marker via orthology, IEA based on FGF9 (Hsa)
- fgf9.S: marker via orthology, IEA based on FGF9 (Hsa)
- fgfr4.L: implicated via orthology, IEA based on FGFR4 (Hsa)
- fgfr4.S: implicated via orthology, IEA based on FGFR4 (Hsa)
- foxa1.L: marker via orthology, IEA based on FOXA1 (Hsa)
- foxa1.S (forkhead box A1 S homeolog): marker via orthology, IEA based on FOXA1 (Hsa)
- fubp1.L: marker via orthology, IEA based on FUBP1 (Hsa)
- fubp1.S (far upstream element binding protein 1 S homeolog): marker via orthology, IEA based on FUBP1 (Hsa)
- fut2.L: implicated via orthology, IEA based on FUT2 (Hsa)
- fut2.S: implicated via orthology, IEA based on FUT2 (Hsa)
- fut8.L: marker via orthology, IEA based on FUT8 (Hsa)
- fut8.S: marker via orthology, IEA based on FUT8 (Hsa)
- gpx3.L: marker via orthology, IEA based on GPX3 (Hsa)
- gpx3.S: marker via orthology, IEA based on GPX3 (Hsa)
- gsdme.L: marker via orthology, IEA based on GSDME (Hsa)
- hoxb7.L: marker via orthology, IEA based on HOXB7 (Hsa)
- hoxb7.S: marker via orthology, IEA based on HOXB7 (Hsa)
- hsp90b1.L: marker via orthology, IEA based on HSP90B1 (Hsa)
- hsp90b1.S: marker via orthology, IEA based on HSP90B1 (Hsa)
- htra1.L (htra serine peptidase 1 L homeolog): implicated via orthology, IEA based on HTRA1 (Hsa)
- htra1.S: implicated via orthology, IEA based on HTRA1 (Hsa)
- idh1.L: marker via orthology, IEA based on IDH1 (Hsa)
- idh1.S: marker via orthology, IEA based on IDH1 (Hsa)
- idh2.L: marker via orthology, IEA based on IDH2 (Hsa)
- idh2.S (isocitrate dehydrogenase 2 (NADP+), mitochondrial S homeolog): marker via orthology, IEA based on IDH2 (Hsa)
- ikzf1.L: marker via orthology, IEA based on IKZF1 (Hsa)
- ikzf1.S: marker via orthology, IEA based on IKZF1 (Hsa)
- il1r2.L: marker via orthology, IEA based on IL1R2 (Hsa)
- iqsec1.L: implicated via orthology, IEA based on IQSEC1 (Hsa)
- iqsec1.S: implicated via orthology, IEA based on IQSEC1 (Hsa)
- itgad.L: marker via orthology, IEA based on ITGAD (Hsa)
- jak2.L: implicated via orthology, IEA based on JAK2 (Hsa)
- jak2.S: implicated via orthology, IEA based on JAK2 (Hsa)
- jmjd6.L (jumonji domain containing 6 L homeolog): marker via orthology, IEA based on JMJD6 (Hsa)
- jmjd6.S: marker via orthology, IEA based on JMJD6 (Hsa)
- jun.L: marker via orthology, IEA based on JUN (Hsa)
- jun.S (jun proto-oncogene S homeolog): marker via orthology, IEA based on JUN (Hsa)
- kmt2c.L: implicated via orthology, IEA based on KMT2C (Hsa) | marker via orthology, IEA based on KMT2C (Hsa)
- kmt2c.S: marker via orthology, IEA based on KMT2C (Hsa) | implicated via orthology, IEA based on KMT2C (Hsa)
- krasl.L: implicated via orthology, IEA based on KRAS (Hsa)
- krasl.S (KRAS proto-oncogene, GTPase like S homeolog): implicated via orthology, IEA based on KRAS (Hsa)
- lrp1b.L: implicated via orthology, IEA based on LRP1B (Hsa)
- lrp1b.S: implicated via orthology, IEA based on LRP1B (Hsa)
- map2k1.L: marker via orthology, IEA based on MAP2K1 (Hsa)
- map2k1.S (mitogen-activated protein kinase kinase 1 S homeolog): marker via orthology, IEA based on MAP2K1 (Hsa)
- map2k7.L: implicated via orthology, IEA based on MAP2K7 (Hsa)
- map2k7.S (mitogen-activated protein kinase kinase 7 S homeolog): implicated via orthology, IEA based on MAP2K7 (Hsa)
- map4k4.L: marker via orthology, IEA based on MAP4K4 (Hsa) | implicated via orthology, IEA based on MAP4K4 (Hsa)
- map4k4.S: marker via orthology, IEA based on MAP4K4 (Hsa) | implicated via orthology, IEA based on MAP4K4 (Hsa)
- mcl1.L: implicated via orthology, IEA based on MCL1 (Hsa) | marker via orthology, IEA based on MCL1 (Hsa)
- mcl1.S: implicated via orthology, IEA based on MCL1 (Hsa) | marker via orthology, IEA based on MCL1 (Hsa)
- mier3.L: implicated via orthology, IEA based on MIER3 (Hsa)
- mier3.S: implicated via orthology, IEA based on MIER3 (Hsa)
- mki67.L: marker via orthology, IEA based on MKI67 (Hsa)
- mki67.S: marker via orthology, IEA based on MKI67 (Hsa)
- msh2.L: implicated via orthology, IEA based on MSH2 (Hsa)
- muc4.L: marker via orthology, IEA based on MUC4 (Hsa)
- muc4.S (mucin 4, cell surface associated S homeolog): marker via orthology, IEA based on MUC4 (Hsa)
- myc.L: implicated via orthology, IEA based on MYC (Hsa)
- myc.S: implicated via orthology, IEA based on MYC (Hsa)
- nell2.L: marker via orthology, IEA based on NELL2 (Hsa)
- nell2.S: marker via orthology, IEA based on NELL2 (Hsa)
- nuf2.L: marker via orthology, IEA based on NUF2 (Hsa)
- nuf2.S: marker via orthology, IEA based on NUF2 (Hsa)
- pdcd1.L: marker via orthology, IEA based on PDCD1 (Hsa)
- pdcd1.S: marker via orthology, IEA based on PDCD1 (Hsa)
- pik3r1.L: marker via orthology, IEA based on PIK3R1 (Hsa)
- pik3r1.S: marker via orthology, IEA based on PIK3R1 (Hsa)
- plcg1.L: marker via orthology, IEA based on PLCG1 (Hsa)
- plcg1.S: marker via orthology, IEA based on PLCG1 (Hsa)
- plod2.L: marker via orthology, IEA based on PLOD2 (Hsa)
- plod2.S: marker via orthology, IEA based on PLOD2 (Hsa)
- pou6f1.L (POU class 6 homeobox 1 L homeolog): marker via orthology, IEA based on POU6F1 (Hsa)
- prdm1.L (PR domain 1 L homeolog): implicated via orthology, IEA based on PRDM1 (Hsa)
- prdm1.S: implicated via orthology, IEA based on PRDM1 (Hsa)
- prnp.L: marker via orthology, IEA based on PRNP (Hsa)
- prnp.S: marker via orthology, IEA based on PRNP (Hsa)
- ptch1.L: implicated via orthology, IEA based on PTCH1 (Hsa)
- ptch1.S (patched 1 S homeolog): implicated via orthology, IEA based on PTCH1 (Hsa)
- ptpn13.L: marker via orthology, IEA based on PTPN13 (Hsa) | implicated via orthology, IEA based on PTPN13 (Hsa)
- ptprb.L: marker via orthology, IEA based on PTPRB (Hsa)
- ptprb.S: marker via orthology, IEA based on PTPRB (Hsa)
- rarb.L: implicated via orthology, IEA based on RARB (Hsa)
- rarb.S: implicated via orthology, IEA based on RARB (Hsa)
- runx1.L: marker via orthology, IEA based on RUNX1 (Hsa)
- runx1.S: marker via orthology, IEA based on RUNX1 (Hsa)
- sdc1.L: marker via orthology, IEA based on SDC1 (Hsa)
- sdc1.S: marker via orthology, IEA based on SDC1 (Hsa)
- serpina3.L: marker via orthology, IEA based on SERPINA3 (Hsa)
- setd2.L: implicated via orthology, IEA based on SETD2 (Hsa)
- setd2.S: implicated via orthology, IEA based on SETD2 (Hsa)
- slc1a5.L: marker via orthology, IEA based on SLC1A5 (Hsa)
- slc1a5.S (solute carrier family 1 member 5 S homeolog): marker via orthology, IEA based on SLC1A5 (Hsa)
- slc3a2.L: marker via orthology, IEA based on SLC3A2 (Hsa)
- slc3a2.S: marker via orthology, IEA based on SLC3A2 (Hsa)
- slc7a5.L: marker via orthology, IEA based on SLC7A5 (Hsa)
- slc7a5.S: marker via orthology, IEA based on SLC7A5 (Hsa)
- snrpb.L: marker via orthology, IEA based on SNRPB (Hsa)
- snrpb.S (small nuclear ribonucleoprotein polypeptides B and B1 S homeolog): marker via orthology, IEA based on SNRPB (Hsa)
- snrpe.L (small nuclear ribonucleoprotein polypeptide E L homeolog): marker via orthology, IEA based on SNRPE (Hsa)
- snrpe.S: marker via orthology, IEA based on SNRPE (Hsa)
- sox4.L: marker via orthology, IEA based on SOX4 (Hsa)
- sox4.S: marker via orthology, IEA based on SOX4 (Hsa)
- spop.L: marker via orthology, IEA based on SPOP (Hsa) | implicated via orthology, IEA based on SPOP (Hsa)
- spop.S: implicated via orthology, IEA based on SPOP (Hsa) | marker via orthology, IEA based on SPOP (Hsa)
- src.L: marker via orthology, IEA based on SRC (Hsa)
- src.S: marker via orthology, IEA based on SRC (Hsa)
- srsf1.L: marker via orthology, IEA based on SRSF1 (Hsa)
- srsf1.S: marker via orthology, IEA based on SRSF1 (Hsa)
- srsf2.L: marker via orthology, IEA based on SRSF2 (Hsa)
- srsf2.S: marker via orthology, IEA based on SRSF2 (Hsa)
- sult1a1.S: implicated via orthology, IEA based on SULT1A1 (Hsa)
- tert.L: implicated via orthology, IEA based on TERT (Hsa)
- timp3.L: marker via orthology, IEA based on TIMP3 (Hsa)
- timp3.S: marker via orthology, IEA based on TIMP3 (Hsa)
- tns1.L: marker via orthology, IEA based on TNS1 (Hsa)
- tns1.S: marker via orthology, IEA based on TNS1 (Hsa)
- top2a.L: marker via orthology, IEA based on TOP2A (Hsa)
- traf4.L: marker via orthology, IEA based on TRAF4 (Hsa)
- traf4.S: marker via orthology, IEA based on TRAF4 (Hsa)
- ubr5.L: implicated via orthology, IEA based on UBR5 (Hsa)
- ubr5.S: implicated via orthology, IEA based on UBR5 (Hsa)
- wrap53.L: marker via orthology, IEA based on WRAP53 (Hsa)
- xpc.L: marker via orthology, IEA based on XPC (Hsa)
- xpo1.L (exportin 1 L homeolog): marker via orthology, IEA based on XPO1 (Hsa)
- xpo1.S: marker via orthology, IEA based on XPO1 (Hsa)
- xrcc1.L: implicated via orthology, IEA based on XRCC1 (Hsa)
- xrcc1.S: implicated via orthology, IEA based on XRCC1 (Hsa)
- zfhx3.L: implicated via orthology, IEA based on ZFHX3 (Hsa)
- zfhx3.S: implicated via orthology, IEA based on ZFHX3 (Hsa)

Further genes annotated to more specific terms (5):
dnmt1.L dnmt1.S egr1.L egr1.S gstp1.L

Disease: lung adenocarcinoma
A lung non-small cell carcinoma that derives from epithelial cells of glandular origin.
Identifier: DOID:3910
Synonyms: adenocarcinoma of lung; bronchogenic lung adenocarcinoma; LUAD; nonsmall cell adenocarcinoma; non-small cell lung adenocarcinoma; PADC
Parent terms: is a adenocarcinoma; is a lung non-small cell carcinoma
Child terms with annotated genes: bronchiolo-alveolar adenocarcinoma (11)
